# abnormal CD8-positive, alpha beta T cell morphology

Organism: Mus musculus
Source: Mouse Genome Informatics, Mammalian Phenotype annotations of single-gene genotypes
Further genes annotated only to more specific terms: 336

any structural anomaly of the regulatory subset of T lymphocytes that are involved in MHC class I restricted interactions

Genes whose perturbation gives this phenotype (33):
- Il23a (interleukin 23, alpha subunit p19): Il23a<tm1Ngh>/Il23a<tm1Ngh> PMID:14978083
- Bcl6b (B cell CLL/lymphoma 6, member B): Bcl6b<tm1Tto>/Bcl6b<tm1Tto> PMID:15314041
- Cd8a (CD8 subunit alpha): Cd8a<tm1.1Litt>/Cd8a<tm1.1Litt> PMID:9806635
- Cd44 (CD44 antigen): Cd44<tm1Hbg>/Cd44<tm1Hbg> PMID:10528194
- Tnf (tumor necrosis factor): Tnf<tm2Gkl>/Tnf<+> PMID:18439426; Tnf<tm2Gkl>/Tnf<+> PMID:18250468
- Satb1 (special AT-rich sequence binding protein 1): Satb1<m1Anu>/Satb1<m1Anu>; Satb1<m1Anu>/Satb1<+>
- Bcl2 (B cell leukemia/lymphoma 2): Bcl2<tm1Sjk>/Bcl2<tm1Sjk> PMID:8402909
- Psmb11 (proteasome (prosome, macropain) subunit, beta type, 11): Psmb11<tm1(Psmb8)Khog>/Psmb11<tm1(Psmb8)Khog> PMID:23569244
- Tox (thymocyte selection-associated high mobility group box): Tox<tm1.1Kay>/Tox<tm1.1Kay> PMID:18195075
- Lck (lck proto-oncogene, Src family tyrosine kinase): Lck<tm1Dbs>/Lck<tm1Dbs> PMID:16923964
- Foxn1 (forkhead box N1): Foxn1<tm1Nrm>/Foxn1<tm1Nrm> PMID:14528302
- Cd8b1 (CD8 subunit beta 1): Cd8b1<tm1Wpfl>/Cd8b1<tm1Wpfl> PMID:8064243
- G6pc2 (glucose-6-phosphatase, catalytic, 2): G6pc2<tm1.1Pesa>/G6pc2<tm1.1Pesa> PMID:20439719
- Cd274 (CD274 antigen): Cd274<tm1Shr>/Cd274<tm1Shr> PMID:15249675
- Runx3 (runt related transcription factor 3): Runx3<tm2Yg>/Runx3<tm2Yg> PMID:16651517; Runx3<tm1Yg>/Runx3<tm1Yg> PMID:16651517
- E2f1 (E2F transcription factor 1): E2f1<tm1Meg>/E2f1<tm1Meg> PMID:15470032
- Ccr5 (C-C motif chemokine receptor 5): Ccr5<tm1Kuz>/Ccr5<tm1Kuz> PMID:10843684
- Lat (linker for activation of T cells): Lat<tm1.1Lov>/Lat<tm1.1Lov> PMID:12065840
- Ly75 (lymphocyte antigen 75): Ly75<tm1Mnz>/Ly75<tm1Mnz> PMID:10784619
- Stat6 (signal transducer and activator of transcription 6): Stat6<tm1Gru>/Stat6<tm1Gru> PMID:17873878
- Ctsl (cathepsin L): Ctsl<m1Btlr>/Ctsl<m1Btlr>
- Slco1a5 (solute carrier organic anion transporter family, member 1a5): Slco1a5<tm1Lex>/Slco1a5<tm1Lex>
- Ets1 (Ets proto-oncogene 1, transcription factor): Ets1<tm2Jml>/Ets1<tm2Jml> PMID:9806641; Ets1<tm1.1Dds>/Ets1<tm1.1Dds> PMID:17339335
- Dnajc15 (DnaJ heat shock protein family (Hsp40) member C15): Dnajc15<Gt(RRN226)Byg>/Dnajc15<Gt(RRN226)Byg> PMID:23530063
- Ptprc (protein tyrosine phosphatase receptor type C): Ptprc<M9Btlr>/Ptprc<M9Btlr>
- Dusp5 (dual specificity phosphatase 5): Dusp5<tm1a(KOMP)Wtsi>/Dusp5<tm1a(KOMP)Wtsi> PMID:27936095
- Ebag9 (estrogen receptor-binding fragment-associated gene 9): Ebag9<tm1Rehm>/Ebag9<tm1Rehm> PMID:19620783
- H2-M3 (histocompatibility 2, M region locus 3): H2-M3<tm1Crw>/H2-M3<tm1Crw> PMID:16476767
- Ptpn6 (protein tyrosine phosphatase, non-receptor type 6): Ptpn6<m3Btlr>/Ptpn6<m3Btlr>; Ptpn6<m3Btlr>/Ptpn6<+>
- Il7 (interleukin 7): Il7<tm1Dnax>/Il7<tm1Dnax> PMID:17873878
- Dock2 (dedicator of cyto-kinesis 2): Dock2<m3Anu>/Dock2<m3Anu>
- Lepr (leptin receptor): Lepr<db-5J>/Lepr<db-5J> PMID:16380490
- Agk (acylglycerol kinase): Agk<em1Qiz>/Agk<em1Qiz> PMID:31204281

Identifier: MP:0005010
Synonyms: abnormal CD8+ T cell morphology; abnormal CD8-positive T cell morphology; CD8+ T cell abnormalities; CD8+ T-cell abnormalities
Parent terms: is a abnormal effector T cell morphology; is a abnormal alpha-beta T cell morphology
Child terms with annotated genes: abnormal CD8-positive, alpha-beta cytotoxic T cell morphology (14); abnormal CD8-positive, alpha-beta T cell number (343); abnormal CD8-positive, alpha-beta T cell differentiation (36); abnormal CD8-positive, alpha-beta intraepithelial T cell morphology (7); abnormal CD8-positive, alpha-beta memory T cell morphology (103)
